GO term: G protein-coupled glutamate receptor binding
Species: Gallus gallus
Database: Gene Ontology annotations
Description: Binding to a G protein-coupled glutamate receptor (a metabotropic glutamate receptor).
Identifier: GO:0035256
Synonyms: G-protein coupled glutamate receptor binding; metabotropic glutamate receptor binding
Parent terms: is a G protein-coupled receptor binding; is a glutamate receptor binding
Child terms with annotated genes: type 2 metabotropic glutamate receptor binding (1); type 3 metabotropic glutamate receptor binding (1); type 5 metabotropic glutamate receptor binding (1)
Aspect: molecular function
Evidence codes: IBA biological aspect of ancestor; IEA electronic annotation

Genes annotated directly (3):
- HOMER1 (homer scaffolding protein 1): enables, IEA; IBA
- HOMER2 (homer scaffolding protein 2): enables, IEA; IBA
- HOMER3 (homer scaffolding protein 3): enables, IEA

Further genes annotated to more specific terms (2):
OSGIN1, SLC9A3R1
